Organism: Homo sapiens
Source: ChEA3 tissue library, urinary
Content: genes co-expressed with the factor in samples of this tissue

Co-expressed genes (300):
CD37, CCL4L2, CD8B, HCST, CCL4, TRAC, SIT1, GZMA, AC092933.3, XCL2, GZMM, SIRPG, MTND4P24, FCRL6, RP5-1174J21.1, MTND6P4, RP11-40C6.2, GMFG, IGHG3, AC008759.1, KLRF1, TPSB2, BCL11B, MTND6P3, GZMK,
FGFBP2, IFNG, RP11-12M9.3, TPSAB1, RPS23P8, CD4, CTA-276O3.4, TRGC2, EOMES, GPSM3, RP11-345J4.6, TRBC2, IGLC1, LTB, RP11-563H6.1, CD3D, IGHG4, RPL7P9, CCL8, TAGAP, CD8A, CRTAM, EIF1P3, IGHGP, HLA-DRB3,
CXCR3, RP11-253E3.1, IGLC7, ACKR1, PTPRCAP, RP11-277P12.6, RP11-328L11.1, GGTA1P, MTND4P13, RPL7P2, RP11-67P15.1, RP5-1052M9.1, MTND4LP1, RPL34P34, RP11-174N3.4, WAS, HMGB1P22, MTCO2P2, CH17-8C20.5, CTD-2184D3.1, AC008065.1, RPL35AP4, RPL18AP3, RPL41P2, SOCS1,
HLA-DPB1, CLEC9A, RP11-692N5.2, PPIAL4E, IGHV7-34-1, RP11-36C20.1, RP11-234N17.1, CTD-2320J21.1, CSRNP1, XCL1, RPS3AP6, RP11-655G22.2, RPL32P14, RPS20P14, RGS1, CXCR4, CYCSP45, BTF3P14, CPNE5, GIMAP5, GIMAP7, RP11-24C14.1, IGFLR1, CXCL13, RGCC,
TIMM8BP2, RP11-425L10.1, TRBV3-1, NKG7, TRBC1, PDCD1, SIGLEC7, ATP5F1EP2, MS4A7, CD79A, CD69, CTSW, AC012671.2, IFITM2, RP11-283C24.2, CLEC4A, RPL23AP59, ROBO2P1, CD247, MTCO1P3, AL645728.1, BTF3P11, RP11-302F12.1, ADCYAP1, AC019084.7,
CMTM7, BTN3A1, AC092066.6, RPS29, COX7CP1, CTD-2528L19.3, MS4A4A, RNASE1, HLA-DRB1, ARL2BPP6, SH2D1A, C1QA, TBX21, CALHM6, CTB-159G17.3, RP11-230C9.1, CCDC152, CDK2AP2, CD52, CST3, RP11-51F16.8, IGLC6, RTN3P1, HLA-DRB4, RP5-1099D15.1,
CCDC74BP1, CD2, IGHV1-68, RP11-404E12.1, NCR3, TOMM7, JUNB, CTC-505O3.1, AC005786.3, RP11-761N21.2, MTND1P23, TYROBP, DERL3, MT-ATP8, RP11-771F20.1, SLC25A28, APOBEC3H, AC079767.3, RP11-478C6.4, SLC15A3, DCANP1, CIMIP2A, NCF1C, GLCCI1, RGS10,
BACC1, BCL2A1, AC009245.3, HLA-DRA, SOCS3, PIM2, PEX39, CD3G, HLA-DOA, TIGIT, RGS2, ANKRD36P1, FAM89B, SLAMF6, HCLS1, ZFP36, TRBV14, FSCN3, FYB1, GADD45B, EVI2A, AC007347.1, NDUFS5P5, AC073657.1, ARHGAP30,
AF277315.13, PSMB10, MT-ND3, CD3E, RUNX3, APOBEC3C, FCGR1BP, PLAAT4, DUSP2, CTC-398G3.1, GZMH, RPS3AP25, BTN3A2, AC025750.5, RP11-43D4.2, AP001052.1, RPL30P7, SECTM1, IL2RB, PRF1, GFI1, AC097713.5, CLEC10A, LSM6P2, OR4D6,
RGS13, NR4A2, FAM30B, CXCR5, IGLC2, RP1-102E24.1, COX17, C1QC, HVCN1, OSM, GPR18, CBX4, RPL5P22, ALOX5AP, FNBP1, EVI2B, AC008914.1, ZNF331, HLA-DPA2, RP4-717I23.2, FN3KRP, RP1-273G13.2, VPREB3, RP11-294C11.2, CTD-2555K7.1,
VMA22, RTP5, GIMAP1, ITM2A, RP5-831C21.1, C1QB, KLRK1, RP11-298I3.5, OR2W5, TNFRSF17, C19orf38, ADA2, NCF4, CD300A, TMSB4XP4, SH2D3C, ARHGAP9, RP11-174E22.2, IGKC, SEC11C, KRTCAP2, TRMT112, SOX18, MS4A2, CTD-2086L14.1,
NRROS, RNASEK, ZNF683, RPS15AP17, RP11-569H17.1, VSIG4, MAX, RAB4B, NDUFAF3, IRF8, RPL13AP6, AC009961.5, BTG1, RP11-550C4.4, IER2, CD48, RP11-34P1.2, SNRPFP1, NAPSB, CD83, HLA-DPA1, RP11-244J10.1, SERF2, FCER1G, NPC2

Transcription factor: KLF2 (KLF transcription factor 2)
